Organism: Candida albicans SC5314
Source: Gene Ontology annotations
Aspect: molecular function
Evidence codes: IBA biological aspect of ancestor; IEA electronic annotation

Genes annotated directly (2):
- CAALFM_CR04560CA (multifunctional nuclease): enables, IEA
- DEM1 (Dem1p): enables, IBA

GO term: single-stranded DNA 5'-3' DNA exonuclease activity
Catalysis of the sequential cleavage of nucleotides (such as mononucleotides or dinucleotides) from a free 5' terminus of a single-stranded DNA molecule.
Identifier: GO:0045145
Parent terms: is a single-stranded DNA exodeoxyribonuclease activity; is a 5'-3' DNA exonuclease activity
